Organism: Homo sapiens
Source: Harmonizome dataset NURSA Protein-Protein Interactions
Set type: interacting protein
Association: protein-protein associations by co-occurrence of proteins in complexes recovered using IP-MS
Measurement: protein complex by immuno-precipitation followed by mass spectrometry

Genes (10):
- METTL3 (methyltransferase 3, N6-adenosine-methyltransferase complex catalytic subunit)
- ASAP2 (ArfGAP with SH3 domain, ankyrin repeat and PH domain 2)
- RBM26 (RNA binding motif protein 26)
- UBQLN4 (ubiquilin 4)
- PTBP3 (polypyrimidine tract binding protein 3)
- SYNE2 (spectrin repeat containing nuclear envelope protein 2)
- ZEB1 (zinc finger E-box binding homeobox 1)
- TUBA8 (tubulin alpha 8)
- PRUNE2 (prune homolog 2 with BCH domain)
- RAB37 (RAB37, member RAS oncogene family)

Gene list: UBQLN1
ubiquilin 1. This gene encodes an ubiquitin-like protein (ubiquilin) that shares a high degree of similarity with related products in yeast, rat and frog. Ubiquilins contain an N-terminal ubiquitin-like domain and a C-terminal ubiquitin-associated domain. They physically associate with both proteasomes and ubiquitin ligases, and thus are thought to functionally link the ubiquitination machinery to the proteasome to affect in vivo protein degradation. This ubiquilin has also been shown to modulate accumulation of presenilin proteins, and it is found in lesions associated with Alzheimer's and Parkinson's disease. Two transcript variants encoding different isoforms have been found for this gene. [provided by RefSeq, Jul 2008] (NCBI Entrez Gene Database, 29979)
Link: http://www.ncbi.nlm.nih.gov/gene/29979
